Organism: Homo sapiens
Source: SignatureDB (Staudt laboratory)

Genes (194):
ABHD10, ACSS2, AGPAT2, AHCY, PALM2AKAP2, ALDH1L2, ALDOC, AMPD1, ANKRD37, ANKZF1, APOBEC3B, APOBEC3D, APOBEC3H, ASB13, ATF3, ATP6V1E2, AVPI1, B3GNT1, BCKDHA, BCL2L2, BHLHA15, BMP6, BSPRY, C11orf24, C14orf93, GID4, CYSTM1, HILPDA, ARHGEF39, CALCOCO2, CANX, CAV1, CCDC134, CCDC74A, CCL3, ADGRE5, CDKN1B, CDT1, CFLAR, CHRAC1, CMTM8, CNOT6, CTH, CYP51A1, DDHD2, DENND2C, DIXDC1, DNAJB5, AGO2, EIF4A2, ELL2, ERLIN1, F12, FADS1, UBALD2, ENTREP3, MCRIP2, FBXO16, FDFT1, FHL1, FKBP11, FRG2C, FZD2, FZD7, GAA, GART, GFOD1, GFPT1, GLDC, GNG7, GNPDA1, GPT2, GRB14, GRPEL2, GTF2IRD1, GTF3C2, HADHA, HDAC5, HIVEP2, HK2, HMBS, HMGCS1, HSPB1, HVCN1, INSIG1, ISG20, ITPKA, KHNYN, KIAA0930, KLF2, KLK1, LDHA, LDHAP3, LDLR, LDLRAP1, LOC100287177, LOC100506436, LOC157562, LOC389458, LONP1, MARS1, MDC1, MEX3A, MICB, MMAB, MOCOS, MPP1, MPZL1, MVK, MXI1, MYC, NAPSA, NAPSB, NDRG1, NR4A1, NUP205, P4HA1, PABPC4, PAM, PDK1, PDK3, PELI3, PFKFB4, PGK1, PHKA1, PIP5K1B, PLEKHA4, PMS2P3, PNP, PRR7, PTPN6, RAB30, RAB33A, RIN2, RNF122, RPL31, RPL7AP31, SAMD8, SAV1, MSMO1, SCD, SERPINH1, SETBP1, SIRT3, SKP2, SLAMF7, SLC12A4, SLC25A37, SLC2A1, SLC31A1, SLC37A4, SLC38A2, SLC3A2, SMOC2, SNX9, SORT1, SPATS2, SPICE1, SQLE, SREBF2, SSR1, ST6GAL1, STS, STX18, TAF9B, TAGLN2, TCF20, TCOF1, TERT, TEX19, TIMP2, TM9SF4, TMEFF1, TMEM38A, TMTC4, TNFRSF12A, TNFRSF17, TNFRSF8, TNNT1, TUBGCP3, TUFT1, TXNDC5, UNG, VDAC1, VEGFA, NSD2, WWC3, XPOT, YARS1, YES1, ZC3H10, ZFP36, ZNF37A, ZNF821

Gene list: IRF4 MYELOMA INDUCED AGILENT
